Organism: Homo sapiens
Source: Harmonizome dataset HMDB Metabolites of Enzymes
Set type: metabolite
Association: protein-metabolite associations by manual literature curation
Measurement: association by literature curation

Genes (108):
- KSR1 (kinase suppressor of ras 1)
- DGKB (diacylglycerol kinase beta)
- BRAF (B-Raf proto-oncogene, serine/threonine kinase)
- PRKCH (protein kinase C eta)
- PLCD1 (phospholipase C delta 1)
- ARAF (A-Raf proto-oncogene, serine/threonine kinase)
- PLPP3 (phospholipid phosphatase 3)
- PLCH2 (phospholipase C eta 2)
- ARHGAP29 (Rho GTPase activating protein 29)
- PRKCG (protein kinase C gamma)
- RASGRP4 (RAS guanyl releasing protein 4)
- PITPNM1 (phosphatidylinositol transfer protein membrane associated 1)
- DEF8 (differentially expressed in FDCP 8 homolog)
- PNPLA2 (patatin like domain 2, triacylglycerol lipase)
- TRPC6 (transient receptor potential cation channel subfamily C member 6)
- DGKE (diacylglycerol kinase epsilon)
- MOGAT1 (monoacylglycerol O-acyltransferase 1)
- PRKCQ (protein kinase C theta)
- CIT (citron rho-interacting serine/threonine kinase)
- PRKCI (protein kinase C iota)
- PLCH1 (phospholipase C eta 1)
- AKAP13 (A-kinase anchoring protein 13)
- AWAT1 (acyl-CoA wax alcohol acyltransferase 1)
- PLCZ1 (phospholipase C zeta 1)
- PRKCE (protein kinase C epsilon)
- DGKK (diacylglycerol kinase kappa)
- STAC3 (SH3 and cysteine rich domain 3)
- DGAT2 (diacylglycerol O-acyltransferase 2)
- DGAT2L6 (diacylglycerol O-acyltransferase 2 like 6)
- PCYT1A (phosphate cytidylyltransferase 1A, choline)
- CDS2 (CDP-diacylglycerol synthase 2)
- PRKD2 (protein kinase D2)
- DGKQ (diacylglycerol kinase theta)
- PNLIP (pancreatic lipase)
- PRKD3 (protein kinase D3)
- RAF1 (Raf-1 proto-oncogene, serine/threonine kinase)
- LIPE (lipase E, hormone sensitive type)
- LIPF (lipase F, gastric type)
- PLCE1 (phospholipase C epsilon 1)
- GMIP (GEM interacting protein)
- PLCB1 (phospholipase C beta 1)
- PLCD4 (phospholipase C delta 4)
- CHPT1 (choline phosphotransferase 1)
- SGMS1 (sphingomyelin synthase 1)
- LPL (lipoprotein lipase)
- ARHGEF2 (Rho/Rac guanine nucleotide exchange factor 2)
- PRKCB (protein kinase C beta)
- CDS1 (CDP-diacylglycerol synthase 1)
- MOGAT3 (monoacylglycerol O-acyltransferase 3)
- PNLIPRP3 (pancreatic lipase related protein 3)
- PLCD3 (phospholipase C delta 3)
- AWAT2 (acyl-CoA wax alcohol acyltransferase 2)
- PNLIPRP2 (pancreatic lipase related protein 2 (gene/pseudogene))
- PGS1 (phosphatidylglycerophosphate synthase 1)
- MOGAT2 (monoacylglycerol O-acyltransferase 2)
- SGMS2 (sphingomyelin synthase 2)
- PNPLA4 (patatin like domain 4, phospholipase and triacylglycerol lipase)
- TRPC3 (transient receptor potential cation channel subfamily C member 3)
- CDC42BPB (CDC42 binding protein kinase beta)
- LIPG (lipase G, endothelial type)
- PRKD1 (protein kinase D1)
- PLCB3 (phospholipase C beta 3)
- PLPP2 (phospholipid phosphatase 2)
- ARHGAP45 (Rho GTPase activating protein 45)
- CDC42BPA (CDC42 binding protein kinase alpha)
- PLCB4 (phospholipase C beta 4)
- CDIPT (CDP-diacylglycerol--inositol 3-phosphatidyltransferase)
- PLCG2 (phospholipase C gamma 2)
- PNLIPRP1 (pancreatic lipase related protein 1)
- DGKI (diacylglycerol kinase iota)
- PLEKHM3 (pleckstrin homology domain containing M3)
- SLC27A1 (solute carrier family 27 member 1)
- CDC42BPG (CDC42 binding protein kinase gamma)
- GAL3ST1 (galactose-3-O-sulfotransferase 1)
- RASSF1 (Ras association domain family member 1)
- DGKA (diacylglycerol kinase alpha)
- VAV2 (vav guanine nucleotide exchange factor 2)
- TRPC7 (transient receptor potential cation channel subfamily C member 7)
- CEL (carboxyl ester lipase)
- PLPP1 (phospholipid phosphatase 1)
- UNC13C (unc-13 homolog C)
- PRKCA (protein kinase C alpha)
- DAGLB (diacylglycerol lipase beta)
- PNPLA3 (patatin like domain 3, 1-acylglycerol-3-phosphate O-acyltransferase)
- ROCK1 (Rho associated coiled-coil containing protein kinase 1)
- DGKH (diacylglycerol kinase eta)
- PLEKHM1 (pleckstrin homology and RUN domain containing M1)
- MYO9B (myosin IXB)
- DGAT1 (diacylglycerol O-acyltransferase 1)
- AGK (acylglycerol kinase)
- DGKD (diacylglycerol kinase delta)
- TNS2 (tensin 2)
- RAPGEF2 (Rap guanine nucleotide exchange factor 2)
- LIPC (lipase C, hepatic type)
- PRKCZ (protein kinase C zeta)
- PRKCD (protein kinase C delta)
- ARHGEF28 (Rho guanine nucleotide exchange factor 28)
- DGKG (diacylglycerol kinase gamma)
- UNC13A (unc-13 homolog A)
- RASGRP2 (RAS guanyl releasing protein 2)
- PLCG1 (phospholipase C gamma 1)
- PLCB2 (phospholipase C beta 2)
- DAGLA (diacylglycerol lipase alpha)
- VAV3 (vav guanine nucleotide exchange factor 3)
- KSR2 (kinase suppressor of ras 2)
- RASGRP1 (RAS guanyl releasing protein 1)
- ROCK2 (Rho associated coiled-coil containing protein kinase 2)
- UNC13B (unc-13 homolog B)

Set: DG(20:0/0:0/18:4n3)
Link: http://www.hmdb.ca/metabolites/HMDB56082
